Organism: Homo sapiens
Source: miEAA, GO Annotations indirect mature

microRNAs (35):
- hsa-let-7b-5p
- hsa-miR-100-5p
- hsa-miR-1226-3p
- hsa-miR-1296-5p
- hsa-miR-1301-3p
- hsa-miR-16-5p
- hsa-miR-18a-5p
- hsa-miR-18b-5p
- hsa-miR-193b-3p
- hsa-miR-196a-5p
- hsa-miR-218-5p
- hsa-miR-222-3p
- hsa-miR-26b-5p
- hsa-miR-296-3p
- hsa-miR-3125
- hsa-miR-3185
- hsa-miR-331-3p
- hsa-miR-34a-5p
- hsa-miR-361-3p
- hsa-miR-361-5p
- hsa-miR-378a-5p
- hsa-miR-383-5p
- hsa-miR-3916
- hsa-miR-4433a-3p
- hsa-miR-4735-3p
- hsa-miR-4768-3p
- hsa-miR-4772-5p
- hsa-miR-484
- hsa-miR-615-3p
- hsa-miR-6859-5p
- hsa-miR-744-5p
- hsa-miR-760
- hsa-miR-92a-3p
- hsa-miR-92b-3p
- hsa-miR-935

microRNA set: endoplasmic reticulum stress-induced pre-emptive quality control (GO:0061857)
